Gene list: liquefaction
Species: Homo sapiens
Database: Harmonizome dataset GeneRIF Biological Term Annotations
Set type: biological term
Association: gene-biological term associations from literature-supported statements describing functions of genes
Measurement: association by literature curation

Genes (12):
KLK6 SEMG1 CD52 KLK2 KLK3 KLK7 KLK13 KLK5 KLK10 KLK14 KLK8 KLK1
